Gene set: superior frontal gyrus, left, medial bank of gyrus
Species: Homo sapiens
Database: Harmonizome dataset Allen Brain Atlas Adult Human Brain Tissue Gene Expression Profiles
Set type: tissue
Association: gene-tissue associations by differential expression of gene across tissues
Measurement: gene expression by microarray

High expression (18):
KRT5, CRYGN, CDK1, ARHGAP25, TDO2, PLCH1, LINC01140, LAMA2, SEC16B, ABCG5, RS1, HAUS7, ASGR2, TEX29, COL5A2, TFPT, TCERG1L, C12orf42

Low expression (32):
- FERD3L (Fer3 like bHLH transcription factor)
- LGALS7 (galectin 7)
- NR0B2 (nuclear receptor subfamily 0 group B member 2)
- KRTAP5-2 (keratin associated protein 5-2)
- TXLNGY (taxilin gamma Y-linked (pseudogene))
- MCM3 (minichromosome maintenance complex component 3)
- ESR1 (estrogen receptor 1)
- TUT1 (terminal uridylyl transferase 1, U6 snRNA-specific)
- TERT (telomerase reverse transcriptase)
- FAM13B (family with sequence similarity 13 member B)
- SMTNL2 (smoothelin like 2)
- TNK1 (tyrosine kinase non receptor 1)
- HLA-G (major histocompatibility complex, class I, G)
- HCG9 (HLA complex group 9)
- LONRF3 (LON peptidase N-terminal domain and ring finger 3)
- NBR2 (neighbor of BRCA1 lncRNA 2)
- RFX2 (regulatory factor X2)
- PRICKLE3 (prickle planar cell polarity protein 3)
- ZNF718 (zinc finger protein 718)
- RLN3 (relaxin 3)
- CTRC (chymotrypsin C)
- HDHD5-AS1 (HDHD5 antisense RNA 1)
- GGTLC2 (gamma-glutamyltransferase light chain 2)
- MAGEC2 (MAGE family member C2)
- SLC34A2 (solute carrier family 34 member 2)
- C5orf46 (chromosome 5 open reading frame 46)
- TAS1R1 (taste 1 receptor member 1)
- NHSL2 (NHS like 2)
- C20orf144 (chromosome 20 open reading frame 144)
- UCMA (upper zone of growth plate and cartilage matrix associated)
- SLC22A20P (solute carrier family 22 member 20, pseudogene)
- NXT1 (nuclear transport factor 2 like export factor 1)
